# PMC4587865-13148 2015 138 MOESM1 ESM.xlsx-231 DOWN-Gene Symbol

Organism: Homo sapiens
Source: Enrichr library Rummagene signatures
Set type: gene sets mined from supplementary tables of open-access papers
Resource: https://rummagene.com/

Labelled down (1935):
POLA1, SPART, DHODH, SAMTOR, WARS2, UHRF1, PPA2, LACTB, MAP3K5, SLC7A6OS, ATP13A2, KLC1, CDADC1, FAM199X, SLC5A3, ETNK1, KIFC3, CD59, STK3, HPF1, CTDSPL2, GSPT2, ERGIC2, KIF11, HSPG2,
HS3ST1, SMIM29, FAR1, KIF2C, CAPN2, TUBGCP3, C2CD2, PHF2, TNFRSF1A, GALNT13, EEIG2, AHCY, VPS13D, AKR1C4, YLPM1, FBRSL1, CCDC85C, SCAP, PDXK, SLC26A1, ARMCX1, NT5E, SERGEF, DPF3, FCHO2,
MTCL2, TBL1XR1, HSD17B4, CHD9, CDAN1, PRTG, RAB22A, SEMA3A, CHCHD3, SH3BGRL, PCDHB2, DBF4, FOXK1, ADAM10, ENOX1, RPL13A, NME5, PTPRM, MID1, GLI3, FLVCR1, DICER1, DCAF7, RAI1, SNX5,
GPX8, RBBP4, CRLS1, MACROD1, RHOT1, PIEZO1, USP24, NEMF, USP46, CYB5R5, OGFOD3, PCSK2, FZR1, NOM1, SNTB2, WRAP73, TIAL1, ELL2, LAMTOR2, TRA2B, ALKBH8, KPNB1, NPAS2, TSHZ1, VEZF1,
AKT1, PTMA, RBM6, CAMKMT, TARS2, RTN4IP1, COL13A1, SCRIB, MTRF1, UBXN2B, TRAPPC10, IRAK3, DFFB, CUEDC1, PRNP, MAML2, GRK3, TFRC, EPHA6, SH2B3, ZNRF3, SETD2, CLMN, AGO2, NIBAN1,
SMAD4, RAC3, HMGXB4, B3GLCT, SLC35F3, KTN1, CDON, IL31RA, TFDP1, DDAH1, CIITA, EFHD2, SUB1, TMEM117, NSMAF, EDIL3, FAM76B, POC1A, SKP2, NR2C1, SNX27, PNMA2, LEPR, CRYZL1, ZDHHC8,
TRRAP, CCDC77, TSEN15, OGFR, ZNF512B, H1-10, NIPSNAP3A, PTPN13, ZNF618, PTK2, MTA1, GTF2IRD1, SLC25A24, LBR, PPARG, TANC2, GRK5, CHST15, ARHGEF7, DNAJC5, IRAK1, GATAD2B, VKORC1L1, FAM20C, CEP97,
ATRX, SLC25A12, STARD9, NFE2L2, USP12, RPL13, PAFAH1B1, PIAS2, NSUN7, RAC2, RNF130, AGBL5, PPARA, HIVEP3, GNB1L, IFT38, NAV2, TROAP, CASP6, ERI3, LPCAT1, NIPSNAP3B, ABCC4, PIAS3, MAVS,
PHF3, MAP3K7, RAP2B, VPS13A, EEF1A1P5, MYBL1, NT5DC1, HLA-DRB3, CCDC138, CRISPLD2, ARID1B, SPC24, PMCH, THSD4, SLC67A2, CUL9, ARFGEF1, NACC2, FLNB, LPGAT1, HIBCH, KDM4C, PLXNB2, CLMP, HLA-DRA,
DPYSL2, CCBE1, PRP4K, ZHX3, MRGBP, PPIA, IRS1, DNAJC19, RRP9, MTLN, WASF3, BMPR1A, EIF2AK4, ASH1L, FAM117B, AGPAT5, TTC39C, CEP20, ZNF771, BGLAP, DIPK1A, KHDRBS3, CDCA3, AOPEP, VPS37A,
FANCI, ANKRD52, SCAF11, TMEM39A, ULK2, HS3ST3B1, RAB27A, GGT5, LEO1, PCYT2, DERA, ANTXR1, PTK7, BORA, ILF3, ASPM, CCDC167, GGCX, RNASEL, PKP4, SLC25A43, CAT, CCND1, ALDH1B1, BUB1B,
RNF213, ZNF385B, KIF23, GNB1, PLCH1, BDP1, REEP3, ACSL3, FASN, RGS12, CCDC50, UBR5, THAP4, SUV39H1, MAP4, MIB1, ANO10, CERK, TUBGCP5, TNFRSF21, SRSF3, DOT1L, CROT, MT-ND6, MRPL30,
TIMM13, MAPKAP1, IRF2BP2, TM9SF3, CORO2B, RBFOX2, INPP4A, TBX5, ODAD2, TCF25, TTC27, FCHSD2, SOX12, KCTD14, ZZZ3, EXT1, CCNB2, RPL23, SLC25A10, GID4, FBN1, LAMC1, ZNF655, SNX4, RBMS3,
G3BP1, FAH, TBL1Y, HSDL2, CCNF, FEM1B, FXR1, MRPL1, TMEM237, ZMYM4, RCSD1, GOLPH3L, SPA17, MLLT3, CBX6, VAMP4, NCAPH, BRIP1, CUX1, PSMD1, AP3M1, PCDHB14, SEMA7A, NSMCE2, TMPO,
RSU1, MTRES1, ARHGEF9, MRPL58, PYROXD2, CARD10, COX11, EML5, EPC2, PEX14, ALYREF, VWA8, VEPH1, APOBEC3G, RSBN1L, BCKDHB, TAF4, ROBO1, SLC35D2, FRMD4A, TET1, XYLB, WDR5B, CEP162, CNPY3,
HDAC8, AP2B1, UBASH3B, MAP2, ERLIN1, NAV1, VCL, MRTFB, TMEM165, ATP8A1, CERS6, CDCA8, WDR12, RNF126, SFPQ, CHST9, ECPAS, AKT2, LHPP, SACM1L, GTF2IRD2B, HRAS, PCCA, ZKSCAN3, RAP1GDS1,
H4C9, RNF216, EMP1, SIX1, WWTR1, BMPR2, ARL6IP4, TWSG1, CAPN1, DLC1, RBMX, NAIP, TTLL11, NAA16, TIMP2, RAPH1, RUNX1, RXRA, SLFNL1, MAP3K1, TARDBP, CLIC1, TIMP3, BBS9, CEP43,
TTC38, XAF1, ATXN1, CAMKK2, NUB1, GART, HNRNPU, CSTPP1, VPS41, APBB2, BICD1, TXNDC5, HNRNPR, CREB1, PHRF1, TBC1D12, SNURF, DIS3L2, H4C15, RNASEH2C, HNRNPDL, RABGGTB, KLHL29, ANTXR2, KIF20B,
CDC50A, ROR1, ELAVL1, SRPK2, CHURC1-FNTB, TXNDC15, ZNF804A, EIF2B3, DDX46, CETN2, ABL1, CCNG1, PRDM5, PLK1, HOOK3, VPS13B, HNRNPA3, TBC1D16, GTPBP8, GXYLT1, ZCCHC24, NGFR, COMMD9, ENPP1, TRPS1,
GLS, FBXL17, DVL1, TMEM126A, CISD3, URM1, GPS1, BDH1, HNRNPA1L2, MAMLD1, CD302, IGFBP4, LMNB1, GBP1, TNRC6A, SUGP2, SYPL1, ATPAF1, EIF4G1, RANBP17, NUP160, SCN5A, SRSF7, PTPN4, MCM5,
SLC44A1, MCAM, NME4, G2E3, HPS3, FIGN, QSER1, PPP1CB, TAFA1, PDE7B, ECHDC3, PBK, WNT5B, PDS5A, ZMYND19, NR2F2, HDGFL3, GFAP, H4C2, SNAPC3, LSM7, APOBEC3B, CENPI, TMPRSS15, NCOA6,
PRPF8, XRCC4, LONRF2, RSBN1, PMCHL1, FGFR2, TKT, ATRNL1, LRFN3, ZBTB7A, VTA1, TRIM50, PDS5B, KIF14, NPHP1, YY1, MRPL12, RSRC1, FKBP1A, WFS1, AARSD1, IRF1, MYH10, FBXO11, SH3RF3,
MOB1A, TPM3, ANKLE2, RGS3, CCDC125, TRDMT1, HUWE1, PTGES, SPDL1, BDH2, RPUSD3, CSNK1G2, ACBD6, ADAMTS12, TET3, NFIA, INSR, PDE11A, DPM3, COG5, DOP1B, AGPAT4, PDE4A, SNCAIP, ANP32B,
MMP16, TGFB1I1, PLEKHA8, MSRB3, RB1, DRC8, UBE2L3, DENND1A, CIBAR1, COPG2, DPYD, USP31, APOBEC3F, PTEN, DIP2C, SIL1, KIF15, ADCY3, BNIP2, IFTAP, ENAH, CTIF, UBA7, STK32C, GSAP,
SOCS3, BCL2, HOMER3, RIMKLB, MIER3, UACA, BBS2, DHX15, SH3TC2, CDH4, PDCD2, RGS5, GINS1, CD47, TBC1D32, C2CD5, TLK2, POLR2L, PTPRK, RPS2, LTV1, FBXL2, KIF4B, PFKL, SPTLC2,
HMGA2, MNX1, PARD6G, AUH, SPC25, DNAJC10, HECTD2, SH3KBP1, EIF4E2, INCENP, PRAG1, ANKRD11, SEPHS1, HMGB3, NCOA2, MDM4, NDRG3, RPGRIP1L, PAPPA, METTL2B, ARFRP1, STAT5B, SCMH1, TSFM, NUBPL,
SLC19A1, SLC16A14, MTDH, PRKX, CPT1A, PLXNA1, REEP5, SMS, INSIG1, SH3PXD2A, IGFBPL1, FAM114A1, MAGEE1, DUSP4, LARS2, PSMB10, MIA2, ANTKMT, R3HDM2, LRBA, H4C13, FECH, SIVA1, ADK, TENT4A,
CYTH3, LARP4, TRAPPC12, EXOC5, MPHOSPH6, RCAN3, CABLES1, PAK1IP1, TOX2, ST8SIA4, CAMK4, USP30, DGCR2, AP2A2, ANKRD44, B4GALNT4, MCTP1, FARS2, TPM1, ATXN3, CEP85L, TCHP, ZMIZ1, HS2ST1, PCBP2,
NOTCH1, LEAP2, FLRT2, LDAH, ZHX2, DELE1, ESS2, TATDN1, PTPN9, ZNF521, EPS15, USPL1, MTA3, GNAI2, CENPW, TOP2A, SPIDR, PARPBP, CWC22, MRPL39, USP25, GSK3B, NRF1, NEK6, CUL2,
TMTC2, LMBR1, PNN, TMEM101, BACE1, ERP44, ANLN, ARAP2, QRSL1, PSPC1, HNF4G, TBL1X, FBLN1, POPDC3, NDE1, H3-3A, MAP2K6, CFAP299, PAPSS2, DPY19L1, GTF2IRD2, SIMC1, ZNF292, SP100, FLNA,
THOC2, TRERF1, DEAF1, WDFY3, GATB, SPOCK3, GTSE1, INTS2, SNRPD1, JADE1, USP9X, TMTC4, EPS8L2, LSS, APOOL, PIGK, MKLN1, PSRC1, ST3GAL3, FOXN3, NALF1, AFDN, COX20, ABHD11, HLA-DMA,
MTHFD1L, DNPH1, PDE7A, H4C6, SIX4, TGFB2, ABCB10, PMPCB, PCYOX1, LMNB2, PPP2R5E, CDC20, TOR4A, EPHB4, TGFBR2, MAPK1, ARGLU1, PAPOLG, UBE2K, METTL15, NUP88, SREBF1, ALMS1, H4C1, PLAU,
CPPED1, EPHA5, MTPAP, LRRC8C, GAD1, SLC44A5, CYB5B, CEP128, ANAPC7, TLR3, NPM1, MICU1, ZNF205, PRKY, REEP4, DLAT, VTI1A, ATP2A2, ARHGAP29, SLC35B4, FBXL20, SPTBN1, WNT5A, FABP6, RRM2,
ERCC1, AURKB, SYTL4, TPK1, COMMD7, PUS1, FHIT, FARSB, FYTTD1, CEP41, BTBD2, SEC22C, UBAP2L, NFIC, SRPX2, MSH6, TFDP3, TRAP1, CEP120, SMURF2, KAT2B, ERC1, MED27, GNA15, PPP4R3B,
ZBTB14, DLG1, MRPS9, FAF1, DOCK1, SFXN1, PRKCE, ZNRF1, ZNF836, DBI, HDHD5, SMC4, E2F5, ESD, CTAGE6, CALML4, PTGES3L-AARSD1, RBM12, CELF2, CCNA2, ZNF652, QTGAL, KDM4B, SLAIN2, MZT1,
TMEM168, TNS3, CDC27, DENND5B, CIRBP, CDKN2C, CBR3, FADD, HPCAL1, BDKRB2, TBC1D5, GAS6, FLT3LG, VAV2, RNGTT, HNRNPA1, ATL2, PTBP1, SLCO4A1, PRC1, LARP1, TFDP2, METTL16, ITGB5, ZNF841,
IKBIP, CHD7, NXPE3, GLG1, DPP7, SS18, NUDCD1, SNX1, UST, IFT74, ZNF703, AGPS, JAZF1, TDRD3, UPF1, CENPF, IARS2, SIKE1, VEGFA, RABGAP1L, NDST1, NLGN1, DIAPH3, CIT, RPL22L1,
DNAJB6, SCARA3, TMEM106C, PIF1, PPIC, BLTP1, LCORL, DCTD, LRRFIP1, BAG1, CBX2, MSRA, EVI5, PEX2, RANGAP1, ITGA6, STAG1, CDK19, BEND3, CMKLR1, ZBTB44, ARHGEF10L, MED18, ARID2, RASAL2,
TAF1B, KCNAB1, ZBTB33, H4C3, HDAC4, ARHGAP5, ABR, FYCO1, AOX1, FZD7, HSPE1, CPA3, TRIOBP, TMF1, CLEC3B, DCAF1, H4C12, MEX3D, SEC62, BID, SEMA4C, NFIB, TMEM242, PIBF1, LPP,
NIPBL, TTBK2, DEPDC1B, IRAK1BP1, SART3, PTPN22, GRSF1, CEP70, FOXP2, EVC, TCAF1, TMEM163, PIP4K2A, ARHGAP11A, SLC20A1, GAS2L3, SLC37A2, DOCK10, ACAT1, NOP16, COQ5, VDAC1, MARCKS, COMMD1, BUB1,
GBP2, STX8, ZNF608, CEP250, MRPL15, CAV2, SUPT3H, GCNT2, MMAB, RLIM, PIK3CB, METTL26, CDH7, PFKM, FAM13C, PRMT2, CSF1, TSSK2, FUT8, ADAM19, VAC14, SLC23A2, RPS6KA4, RANBP6, ATP11B,
QDPR, LANCL1, SRSF1, IPO7, SYNJ2, FAT4, PDE1C, AFG3L2, TSPAN9, ATRN, EEF2K, TENM2, CTAGE15, CHST11, ETV6, FTO, MANEA, ATF6, PAICS, PRPF31, IFFO2, LRRC58, LYPD6B, HIP1, ADH1A,
ITPR2, RASA1, GRIK2, PIAS1, PPP2R2D, ETV1, CCDC190, MYO10, MRTO4, HNRNPM, CDC42BPA, CLSTN1, WDR7, TIPE1, VPS54, PPP3CB, TNFSF10, NEK2, CKAP5, KBTBD7, KPNA1, L1CAM, LRIG2, BRI3BP, KIRREL1,
GNB4, SKIC3, SLC11A2, ARMC9, EDEM2, TUBE1, MATR3, TCFL5, SUMF1, ATXN7L1, SPAG5, SMC3, RPL22, AGPAT3, HNRNPD, SDC1, ING5, RASA3, GALM, AZIN1, SMARCB1, IDH1, FSD1L, PEBP1, NEGR1,
PLEC, ANKRD28, ZMYND11, METRN, COL5A1, LMNA, KIF4A, TMEM64, NUP62, LSM6, SH3BP2, NAF1, LPAR6, ITFG1, FAM171A1, MAGOHB, NIPSNAP2, SMARCA4, IAH1, PRKACB, BAZ2B, PIN4, R3HCC1, CNIH3, PACSIN3,
CAD, EXOC4, TET2, CDC40, GBP3, CADPS2, TCF12, HNRNPF, CHSY3, MAPDA, PTAR1, CLIP2, NBAS, PTX3, SEMA4D, EIF4B, R3HDM1, GTF2I, H4C8, USP8, PCDHB7, ABCC1, DSEL, ACTN4, H3-5,
CTAGE4, PPM1E, MTFR1, EGF, OPA3, ARHGAP26, AURKA, UBE2F, NAE1, ADAM8, ZNF12, TADA1, PUS7, WDFY1, HLA-DRB1, EHMT2, ZBTB18, GTF2F2, MAD1L1, RCHY1, CTAGE8, MILR1, SRSF10, CD151, SLC27A5,
EXOSC3, MITD1, SHROOM2, FMO3, GALNT10, TTK, SPAST, NEXN, CLDN12, GALNT6, PRSS23, MCM6, METTL15P1, TBC1D22A, DGLUCY, DLGAP5, GLIPR1, BLVRA, SLMAP, SEL1L, NBN, ANXA11, CLNS1A, LPIN1, DAZAP1,
LTBR, FAR2, MRPS28, SRPX, TYMS, STX1A, MICAL2, POLRMT, SKI, MRPL35, GNAQ, MAPK12, FAM193A, AHNAK, CCNB1, SCD, LIFR, UBL4A, ANAPC1, BARD1, THUMPD3, PATZ1, PDSS2, SLC22A3, PMCHL2,
INPP5A, SMYD3, TUBB, POGLUT2, ZNF267, CTNNB1, NAV3, RUFY3, APOBEC3D, PITPNM2, HADH, BMS1, TSPAN14, NUP133, PRKAR2A, DVL1P1, MAP3K2, COMMD10, KMT2E, GALNT2, SLC38A4, RPS15A, TBCK, BCAP29, MRPL19,
KAT8, MNAT1, FAM216A, PTPN12, NUP37, LRCH3, ADCY9, GPR17, TMEM259, CPD, PAWR, CUL4A, FNTB, NOG, LIX1L, CHKA, HDLBP, VANGL1, NIBAN2, LGALS1, USP47, STK10, ARHGAP12, PTPRA, RNF180,
CNOT7, PRKAG2, PRND, MLLT10, EXOC2, TAS2R10, SCAPER, PSMB2, ECSIT, SORT1, CHSY1, PANK1, GAMT, CLASP1, BIRC5, TULP4, DOCK7, FRYL, SNAI2, PPP4R2, TMOD2, PFAS, PDK3, ZMYM1, GRAMD4,
MALT1, GATD3, SLC25A26, CPSF4, TMEM248, SPATC1L, DNAJC13, SLC16A3, FKTN, TNS1, PHLPP1, ANXA2P2, COL8A1, CMTM7, MDFIC, SLC33A2, HLA-DRB5, GRB10, SSH1, MAP3K4, CENPB, CNOT4, NQO1, STEEP1, FARP1,
MRPS14, USP13, STEAP3, TMEM138, CRTAP, MRS2, BACE2, TLK1, GGNBP2, ZNF22, KIF20A, GATAD2A, SRI, RIF1, PLEKHA8P1, ENSA, SMARCC1, ATP6V1C1, STAC, CAMK2D, CDCA7, GLMN, LDLR, QKI, SBF2,
MAPT, MECP2, GAPVD1, SPOUT1, TMEFF2, GALNT1, SLC25A23, DENND2A, NMI, RBL1, CPNE8, H4C5, KCNS3, APOL6, PARD3B, CTAGE9, BLMH, PDZRN3, CBX1, POMT1, PTPRF, EIPR1, MICAL3, COX16, COQ3,
SP3, SPAG17, SCP2, ARHGAP35, EPB41, PDIK1L, MMP14, SLITRK5, TRAF3, PIGU, SLC25A21, SRR, CAV1, ACOT7, ERMP1, TXNDC9, CKAP2L, PPM1F, SULF2, COL4A2, BCAR3, FLII, AP3S2, VAPB, CRYZ,
ALDH7A1, NR3C2, APOBEC3H, BTBD9, RPS6KA3, MED25, ANXA4, DPY19L4, ZFYVE28, EEF1A1, LARP4B, VAPA, SP1, GPC6, TRIM28, RNFT2, METTL2A, FOSL2, PXMP2, SDK1, EPHA2, CRTC3, DLD, LONP2, PPP6R2,
INVS, HMGN5, RFX7, SEC14L1, GLIS2, STOX1, CAVIN4, ZEB1, EIF4G3, NUDT21, IMMP1L, PCNX1, FKBP1C, TRMT2B, MRPL23, NRTN, ARHGEF10, DENND4C, GNA13, NOTCH2, ECT2, NNT, SLC25A13, HTRA1, MSI2,
WWP2, CEP350, VIRMA, SGCB, PHF19, LIMCH1, PDE4D, EP400, SCFD2, DCP1B, PHF14, NEDD4L, TECPR2, ZMYND8, CENPE, NIPA1, FBXO17, BACH2, BOP1, TMEM106B, ST6GAL1, VAMP8, PPHLN1, HLA-DMB, EHMT1,
NELFB, ZNF280D, MKI67, RACGAP1, HEG1, EHBP1, PSIP1, TRIQK, ZNF112, CELSR1, BEND7, CPED1, GALNT18, ANKRD12, SSR2, EZH1, NUF2, ALG1, DEF8, TMED10, MOS, ARRB1, RBBP9, COP1, TBCD,
PPP3CA, AK2, FBXO9, DHX9, NBEA, GRHPR, SORD, APPBP2, ZNF202, NHLRC2, RHOU, MYL9, CTAGE1, PATL1, DTNA, EML4, EFCAB7, REV1, TARBP1, NRIP1, RIOX2, HNRNPA1L3, PXDN, PRKAG1, COIL,
ARHGAP19, NUFIP2, SMIM8, LAMA5, H4C14, KIAA0586, GRAMD1C, ARL15, RECK, BMAL2, FAM120C, HSPA4L, AKR1C2, ARHGAP22, PLK4, NTHL1, PRPF38B, TMEM245, SAE1, ZMYM6, PTPRG, PPIF, COL4A1, PTPRJ, ASB13,
GSPT1, IVD, HACD3, KLHL4, SLC2A1, CILK1, H1-0, FRMD5, MRPS26, DHX35, GAS2L1, VIPR1, IDH3G, CCNG2, SLC38A6, IKZF2, TPX2, ATP8B3, PPFIA2, PTPRS, CAMK2G, SPATS2L, SEC63, AP1M1, KIF18B,
WDR41, PCDHB10, CDKAL1, FPGT, DYM, PCDHB9, CD99L2, ELP4, ATP9B, TMED4, SMAD2, SAMD12, ASPH, RHOJ, KLF12, EIF1AX, HIRA, ABHD5, SCLT1, AKR1C1, FXN, SGO2, HNRNPH1, CLHC1, SNTB1,
STRBP, AMMECR1, METAP1D, HNRNPA2B1, DENND1B, EVI2B, ANXA2, NOP53, SPECC1, ZNF395, UBE2L5, PCSK9, GPHN, PHACTR2, PPM1B, MRPL24, SYNCRIP, RBM14-RBM4, AXL, TNRC18, GPATCH2, TBC1D8B, HAUS5, RPH3AL, BDNF,
LFNG, RBM3, COMT, KCNQ5, ROCK2, PLD5, SYNDIG1, MAP3K20, SSH2, REV3L, KANSL1L, ATF7, LDLRAD3, ANK2, KIAA0232, ABHD17C, HCFC1R1, DMBT1, PRICKLE1, NDC80, PDSS1, SENP7, CALCR, RUNX2, LRP8,
TACC3, CAP2, FOSL1, ZNF362, KMT2C, CREB5, MED14, MDN1, DYNC2I2, TBC1D9B, ABI2, SORL1, ENG, ATG5, TELO2, TCF3, ENDOD1, ACOX2, CLASP2, HSPBAP1, MTBP, AGRN, FBP1, ELFN2, ARMC10,
GATAD1, CTBP1, NUCKS1, WDR4, COL18A1, RTN4RL1, NEK11, CASK, THRAP3, BRD3, CAPS2, ZBTB24, MBD5, MAML3, GSTK1, ANKH, GMDS, PLEKHA2, TMEM135, ALG1L2, MYO9A, TMED5, AASS, GNB5, GNA12,
SEC23A, NADSYN1, ELOVL6, NRG2, GLMP, ABCA2, GPR39, PGM2, TTYH3, FJX1, RC3H1, SNRNP200, CHST10, DEPDC1, DIS3L, TBCE, RAVER2, DCBLD2, ZNF148, TRIM14, TDP1, PUSL1, TTC12, KLHDC10, SNRPN,
DDX1, H4C4, FASTKD2, AP3B1, THADA, ZKSCAN4, FAM168A, SEC24B, MAGI1, ADH1B, CRIM1, LPAR1, H4C16, H4C11, POLK, PTPN11, ATG10, MED16, RAD54B, CCNI, STAU2, CATSPERT, ACTN1, PXK, PAG1,
PPM1A, FZD2, TMEM256, RTN1, MPRIP, UGCG, TLCD4, TRIB2, FAIM, PHYHD1, TSEN2, CHCHD10, ADH1C, VPS36, ASCC3, POMGNT1, ITGBL1, CDC42EP3, AKAP13, DDIT4, AGK, APBB1IP, TGM2, PLS1, BMPR1B,
SUCLG2, TMEM131L, ZMYM3, DHCR7, ABCA1, BCCIP, CPS1, SHANK2, TTC7B, FAABTP, PIR, DNAH14, PDPR, SMTN, POLR3B, LCLAT1, TNRC6B, CHRDL1, IFT54, FIS1, RALGPS2, ZC3HAV1L, TSPAN4, SPATA31E1, LNPK,
WAPL, COQ2, FRY, SLC37A4, ESPL1, FAM76A, NSD2, AKR1C3, SUN1, LRP6, SUCLA2, EEF1AKMT2, ZFHX3, TAF1A, SMARCE1, KPNA3, NAGPA, MCRIP2, PODXL, COPA, TLE3, GALNT7, RNASEH1, NT5C2, PACRGL,
WNK1, PIP4P2, U2SURP, UBQLN2, EIF2AK2, ARSJ, CYFIP1, SMYD2, UTP20, UBXN7, TACC2, LRIG3, NAPEPLD, PHKB, NCAM2, NUP98, HFE, HSD17B11, MPHOSPH9, JADE2, ITGB3BP, BRD1, SLC16A7, MIPOL1, LRRC8D,
PAPOLA, SPSB1, FUBP1, KRAS, NCAPD2, HIPK2, HYI, RRP15, ADGRL1, LOXL2, DACH1, HECTD4, WWOX, SLC6A6, TNKS, TRIO, CDH11, PRKCA, RWDD3, FBXL4, KLF2, PYCR3, RCN2, AGAP1, PSMD11,
SELENOH, ADH5, CINP, CNTN1, POLD2, NRP1, ARHGAP18, ATP8B1, ALCAM, CEP57L1, RDX, CAST, SIPA1L1, KIF22, ASB9, AKT3, LRP5, SMAD3, SPPL2B, CLCC1, RBM14, EVI2A, VPS26C, ANKRD27, PARD3,
SH3PXD2B, CC2D2A, ZNF639, WDR20, RPTOR, THAP11, RYK, MYH9, HSPD1, LASP1, TMEM71, PPP2R5C, MTHFD2L, EIF1AY, CKS2, PSD3, SLC2A13, TNFRSF14, NDUFS7, ITGA3, CNN2, HERC2, DIAPH2, IL15RA, FHOD3,
PITX1, ADGRE1, CHD6, NSMCE4A, HLA-DRB4, NALCN, PLEKHM3, NIN, CCDC9B, PDE10A

Study: PMC4587865
